GO term: fatty-acyl-CoA binding
Species: Saccharomyces cerevisiae S288C
Database: Gene Ontology annotations
Description: Binding to a fatty-acyl-CoA, any derivative of coenzyme A in which the sulfhydryl group is in thiolester linkage with a fatty acyl group.
Identifier: GO:0000062
Synonyms: fatty-acyl-coenzyme A binding
Parent terms: is a acyl-CoA binding; is a fatty acid derivative binding
Child terms with annotated genes: long-chain fatty acyl-CoA binding (1)
Aspect: molecular function
Evidence codes: IEA electronic annotation

Genes annotated directly (1):
- ACB1 (long-chain fatty acid transporter ACB1): enables, IEA
